TIMM29
Homo sapiens, miEAA, miRTarBase mature

microRNAs (92):
hsa-miR-1193, hsa-miR-122-5p, hsa-miR-1227-3p, hsa-miR-1247-3p, hsa-miR-1289, hsa-miR-1297, hsa-miR-1304-3p, hsa-miR-1306-5p, hsa-miR-1307-3p, hsa-miR-143-5p, hsa-miR-1976, hsa-miR-216b-5p, hsa-miR-2276-3p, hsa-miR-2392, hsa-miR-26a-1-3p, hsa-miR-26a-2-3p, hsa-miR-26a-5p, hsa-miR-26b-5p, hsa-miR-3065-5p, hsa-miR-3120-5p, hsa-miR-3135b, hsa-miR-3160-3p, hsa-miR-3198, hsa-miR-3622a-3p, hsa-miR-3622b-3p,
hsa-miR-3652, hsa-miR-3664-5p, hsa-miR-378a-5p, hsa-miR-4252, hsa-miR-4264, hsa-miR-4279, hsa-miR-4284, hsa-miR-4294, hsa-miR-4309, hsa-miR-4327, hsa-miR-4423-5p, hsa-miR-4430, hsa-miR-4455, hsa-miR-4465, hsa-miR-4487, hsa-miR-4522, hsa-miR-4638-5p, hsa-miR-4662a-5p, hsa-miR-4676-5p, hsa-miR-4695-3p, hsa-miR-4722-3p, hsa-miR-4735-5p, hsa-miR-4772-3p, hsa-miR-4775, hsa-miR-4781-3p,
hsa-miR-4793-3p, hsa-miR-483-5p, hsa-miR-504-3p, hsa-miR-508-5p, hsa-miR-558, hsa-miR-5586-3p, hsa-miR-5693, hsa-miR-5698, hsa-miR-575, hsa-miR-590-3p, hsa-miR-609, hsa-miR-622, hsa-miR-640, hsa-miR-6499-3p, hsa-miR-6501-5p, hsa-miR-6510-3p, hsa-miR-6512-3p, hsa-miR-6513-3p, hsa-miR-661, hsa-miR-6720-5p, hsa-miR-6727-3p, hsa-miR-6728-3p, hsa-miR-6741-3p, hsa-miR-6742-3p, hsa-miR-6747-3p,
hsa-miR-6772-5p, hsa-miR-6776-5p, hsa-miR-6790-3p, hsa-miR-6821-3p, hsa-miR-6843-3p, hsa-miR-6848-3p, hsa-miR-6849-3p, hsa-miR-6858-3p, hsa-miR-6888-3p, hsa-miR-6890-3p, hsa-miR-7159-5p, hsa-miR-744-3p, hsa-miR-759, hsa-miR-766-3p, hsa-miR-7703, hsa-miR-8062, hsa-miR-873-3p
